Organism: Homo sapiens
Source: CellMarker 2.0
Tissue: Skin
Condition: Head And Neck Squamous Cell Carcinoma

Marker genes (2):
- CD3: experiment (PMID 35418195)
- TCRgd: experiment (PMID 35418195)

Cell type: Gamma delta(γδ) T cell, Skin, Head And Neck Squamous Cell Carcinoma
Cell Ontology: CL:0000798
Papers: PD-L1 and ICOSL discriminate human Secretory and Helper dendritic cells in cancer, allergy and autoimmunity. Nature communications 2022 (PMID 35418195)
